Gene list: PMC5352183-oncotarget-08-624-s008.xlsx-Table 14-The 53 Genes Whose Expression Positively Correlates With TP53 Expression And Which Are Located In Cytogenetic Bands Chr17P13 11 TP53
Species: Homo sapiens
Database: Enrichr library Rummagene transcription factors
Study: PMC5352183
Set type: gene sets mined from supplementary tables of open-access papers
Resource: https://rummagene.com/

Genes (54):
ACADVL, ADPRM, BORCS6, C1QBP, CAMTA2, CHD3, CNTROB, COPS3, CTC1, CTDNEP1, CTNS, DRG2, DVL2, EIF4A1, EIF5A, EIF5AL1, ELAC2, FLII, GABARAP, GPS2, INPP5K, KDM6B, KIAA0753, MAP2K4, MED11,
METTL16, MIS12, MRM3, MYO1C, NAA38, NCOR1, NEURL4, NUP88, OVCA2, PFN1, PHF23, PRPF8, RANGRF, RNF167, SENP3, SMG6, SMYD4, SPAG7, SRR, TIMM22, TSR1, USP22, VPS53, WDR81, ZBTB4,
ZNF18, ZNF286A, ZNF286B, ZZEF1
